glucosylceramide biosynthetic process (GO:0006679)
Mus musculus, miEAA, GO Annotations indirect mature

microRNAs (5):
mmu-miR-149-5p, mmu-miR-17-5p, mmu-miR-24-3p, mmu-miR-26a-5p, mmu-miR-340-5p
